Organism: Xenopus laevis
Source: Gene Ontology annotations
Aspect: biological process
Evidence codes: ISS sequence or structural similarity

Genes annotated directly (1):
- lhx1.L (LIM homeobox 1 L homeolog): acts upstream of or within, ISS

GO term: lateral motor column neuron migration
The orderly movement of a lateral motor column neuron from one site to another. A lateral motor column neuron is a motor neuron that is generated only on limb levels and send axons into the limb mesenchyme.
Identifier: GO:0097477
Parent terms: is a spinal cord motor neuron migration
